# increased urine potassium level

Organism: Mus musculus (genes given as human orthologs)
Source: Harmonizome dataset MPO Gene-Phenotype Associations
Set type: phenotype
Association: gene-phenotype associations from phenotyping studies of knockout mice
Measurement: association by various assays depending on phenotype

greater than normal amount of potassium in the urine (Mammalian Phenotype Ontology, MP_0005619)

Genes (13):
- CLDN7 (claudin 7)
- SLC5A2 (solute carrier family 5 member 2)
- SLC4A11 (solute carrier family 4 member 11)
- ACE (angiotensin I converting enzyme)
- SLC12A1 (solute carrier family 12 member 1)
- UMOD (uromodulin)
- TFCP2L1 (transcription factor CP2 like 1)
- SLC2A9 (solute carrier family 2 member 9)
- WNK4 (WNK lysine deficient protein kinase 4)
- STK39 (serine/threonine kinase 39)
- SGK1 (serum/glucocorticoid regulated kinase 1)
- VDR (vitamin D receptor)
- ATP12A (ATPase H+/K+ transporting non-gastric alpha2 subunit)

Link: http://www.informatics.jax.org/searches/Phat.cgi?id=MP:0005619
